Organism: Danio rerio
Source: Gene Ontology annotations
Aspect: cellular component
Evidence codes: IEA electronic annotation

Genes annotated directly (2):
- naca: part of, IEA
- nacad (NAC alpha domain containing): part of, IEA

GO term: nascent polypeptide-associated complex
A heterodimeric protein complex that can reversibly bind to ribosomes, and is located in direct proximity to newly synthesized polypeptide chains as they emerge from the ribosome.
Identifier: GO:0005854
Synonyms: NAC; NACA
Parent terms: is a protein-containing complex; part of cytoplasm
